Organism: Homo sapiens
Source: ChEA3 tissue library, osteoblast
Content: genes co-expressed with the factor in samples of this tissue

Co-expressed genes (300):
TRPV3, PEX11A, CLCN2, MMP27, HYPK, GRHL1, RP11-795A2.2, UNC13D, IGFL1P2, GRPEL2P2, KRT18P9, RP11-48L13.1, CIMIP1, KRT127P, PTK6, ATP6AP1L, RP11-302F12.2, CSF3R, ATP8B3, DNAH17, ASCL4, REXO1L6P, TMEM91, SLC17A7, CNN2P8,
AC005154.7, OR56A7P, OR6C74, RP11-285M22.2, RP11-583F24.5, PCED1CP, KANK2, MAP2K7, LRRK1, BBS5, SCARF1, TBPL2, CROCC2, PGAM1P9, AMDHD1, RNASE10, TRIM41, RP11-192H23.4, GRAMD2A, LL0XNC01-16G2.1, FAM153CP, SLC19A3, TRIM73, RP5-875O13.6, RP11-757G14.3,
DNM1P46, DMRTB1, GTF2IP11, CHD3, TMEM45A, CES2, SPMAP2, NPC1L1, RP11-407N17.2, FCHO1, ANTXRL, DGAT2, AL136097.1, FCGRT, TRPV1, CT476828.20, AC008132.13, C2orf92, OR4D8P, SLC25A5P9, UMOD, MROH7-TTC4, PSPN, SLC22A20P, AC009060.1,
ZNF80, SDR42E2, ADAD1, RP11-498E11.2, SP5, ORM2, YBX1P9, PRR21, TRPM1, MYH7B, CYP2B7P, KNCN, SLC17A3, RP11-368M16.10, AIPL1, SLC25A45, MAPT, TSPYL2, LACTBL1, CRTAP, GH1, SLC25A34, ZNF385A, BASP1P1, RGMA,
PPP1R10P1, SEC14L4, HHLA1, FAM187B, AP001331.1, SLC38A9, MYCBPAP, KLC4, AARD, SLC6A19, KMO, KRTAP10-4, CT476828.21, CT476828.5, MS4A4E, RNASE9, DEFB132, CRP, SYT17, AC092568.1, FAM32BP, PRR30, RESP18, GGT6, HMHB1,
MEP1AP4, OR51A10P, RP11-63K6.5, FAM131A, SHE, DOC2A, GPR37L1, CICP8, TSSC2, TMC1, ENDOV, MYO18A, ADGRG3, METTL21A, CHST9, UBAP1L, OR51C1, PRR23B, TNFSF12, RP11-56P9.10, AGXT2, DDX39AP1, SRMP1, SLC44A3-AS1, CDK10,
RP5-1121H13.1, POU6F2, HM190170.1, TREML1, TBC1D3I, PPP1R26P4, SLC22A7, GSX1, CD209, BCRP4, UCN3, VWCE, AGBL4, AC018717.2, POTEB, PRAMEF6, RP11-1037D22.1, VN1R25P, RP11-575N15.1, TLR12P, ALAD, GTF2IP13, BLK, USP17L24, USP17L25,
USP17L26, ACTR3BP5, CEND1P1, CCNQP3, LL22NC03-123E1.5, OR5M8, RP11-1137G4.5, RP11-340I6.5, VENTXP2, RP11-348M3.2, RP13-395E19.4, CEACAM18, MRPS36P2, OR5BJ1P, VILL, OR2AT1P, AMHR2, IGSF9, UNC93A, TLCD2, PTCHD3, STRC, APOC2, LPO, CAPS,
IGLC4, CKBP1, FUT6, AHCYP5, CTBP2P3, KRT8P49, TAF1L, GABPB2, OR6K6, LA16C-60G3.7, DRD5P2, GTF2IRD2, OR7G3, CACNA1A, ADRA1A, GFRA4, CATSPERG, METTL25B, PCED1A, ZNF554, TMC5, ACACB, AL023875.1, VCX3A, OR5AZ1P,
NR1H4, ELMOD3, OR6B3, HOXB13, ARRDC2, ENPP7, CICP27, ZNF652P1, CYP3A43, KCNT1, SLC15A1, ARHGAP8, HRH4, ANP32CP, HOXB1, EHMT2, KLK15, KCNC2, KIR2DL3, AC007163.1, ZNF831, LRRTM4, OR11G2, SLC26A8, NLRP9P1,
SLC6A5, OR4A14P, HEMK1, CES3, FOXN1, LRRC25, ADAMTSL4, FAXDC2, PRAM1, ARHGAP42P5, DYDC1, SYT5, ZBTB47, TSPAN10, RP11-342M1.7, RP11-15E1.6, RP3-431A14.4, CSH1, ZNRF4, TINCR, C12orf76, CTD-2557P19.4, C19orf84, GGA1, DENND1A,
FN3K, CCDC187, KRT8P2, FAM25A, HLA-DPA2, OR52A1, RP11-274M17.1, ST13P14, YWHAQP9, CCDC24, RP11-1348G14.7, NEU2, TTLL8, RP11-553E24.1, GPR6, AC079325.5, AP006294.2, C10orf120, CTD-3187F8.12, CYB5AP4, GLT6D1, KRTAP19-4, NMNAT1P2, NMS, OPN1MW3

Transcription factor: TBX6 (T-box transcription factor 6)
